immunodeficiency with hyper-IgM type 2
Mus musculus, Alliance of Genome Resources disease annotations

A hyper IgM syndrome that is characterized by normal or elevated serum IgM levels with absence of IgG, IgA, and IgE, resulting in a profound susceptibility to bacterial infections that has material basis in homozygous or compound heterozygous mutation in the AICDA gene on chromosome 12p13.

Identifier: DOID:0060758
Synonyms: activation-induced cytidine deaminase deficiency; AID deficiency; HIGM2; HIGM2 syndrome; hyper IgM immunodeficiency syndrome type 2; hyper IgM syndrome 2
Parent terms: is a autosomal recessive disease; is a hyper IgM syndrome; is a Hypergammaglobulinemia
Evidence codes: IEA electronic annotation; TAS traceable author statement

Associated genes (1):
- Aicda (activation-induced cytidine deaminase): implicated, TAS (Aicda<em1Jaych>) PMID:33098766 | implicated via orthology, IEA based on AICDA (Hsa)
